microRNA set: UAUAUGU
Species: Mus musculus
Database: miEAA, miRBase Seed family mature

microRNAs (1):
- mmu-miR-7210-3p
